Gene set: RNA polymerase III complex
Species: Homo sapiens
Database: Harmonizome dataset COMPARTMENTS Text-mining Protein Localization Evidence Scores 2025
Link: http://amigo.geneontology.org/amigo/term/GO:0005666
Set type: cellular component
Association: protein-cellular component associations from automated text-mining of biomedical literature
Measurement: association by text-mining

Genes (989):
GTF3C1, POLR3D, POLR3A, BDP1, MAF1, POLR3K, EXOSC10, POLR3F, POLR3G, POLR3C, POLR2F, POLR2A, POLR2C, CENPB, PTER, SNRNP70, POLR2I, POLR2H, FBL, UBTF, TCEA1, POLR2J, TCEA2, POLR2L, TCEA3,
POLR3B, POLR2E, POLR2G, POLR2D, GTF2B, POLR1H, POLR2K, DUSP11, GTF3A, POLR3GL, TBP, RNPC3, TRIM21, SUPT5H, LARP7, GTF2E1, MEPCE, DROSHA, RO60, POLR2B, CENPA, SUB1, SETX, POLR1D, SUPT4H1,
POLR3E, POLR3H, DICER1, SSB, EXOSC9, RPAP2, BBOX1, LSM2, RRN3, XRN2, GTF3C5, CDK9, SNAPC1, XRN1, TOP1, RIGI, TRMU, CTDP1, HEXIM2, JAG2, IFIH1, MTREX, SSU72, MYC, CCNT1,
CTCF, HEXIM1, SUPT6H, CRCP, H3-3B, DGCR8, RBM8A, POLI, GTF3C4, H3C13, H3-7, H3-5, H3-4, DIS3, CDK7, PAPOLB, LARP1, GPN2, GTF2E2, GTF3C2, H2AZ1, ERCC3, PCF11, XPO5, RUVBL1,
POLR1F, PAPOLG, ZNF143, GTF2F1, PAPOLA, BRF2, LARP4, PYDC1, PABPC1, AGO2, REXO5, TBPL2, SNAPC3, PAICS, TP53, ZC3H14, LRRFIP1, TAF1A, CPSF3, NPM1, MAVS, CCNT2, TUT1, H2AC20, H2AC19,
MORC3, CENPS-CORT, UVSSA, NRDC, HARS1, BTAF1, RRM1, H2BC21, RPP25, RNASEL, ZFP62, TOP1MT, ZCCHC7, IRF3, NSUN2, PGK1, AGO1, POLR1G, GTF3C3, TRIM33, RBBP8, MRPL18, IFNB1, NAB2, BRD4,
GPN1, AMN, ADAR, DHX9, BABAM2, POLRMT, SRSF1, RPL5, SUMO1, TRUB1, GAPDH, LARP6, ZNF70, NXF1, SETD1A, POU2F1, SMARCA4, BIN3, H4C7, RAD52, XPOT, TAF9B, DNAJC5, UBE2I, H4C15,
CLEC14A, EP300, RPP38, DDX56, GUF1, SUPT16H, GTF2F2, TRMT10A, USB1, HNRNPC, XRCC6, SERPINA2, RAD51, WDR82, TLCD1, DTD1, URI1, CGAS, NIPBL, SETD2, RPL3, YY1, NOL11, RAD21, SFPQ,
FTSJ1, UPF1, PHGDH, PIWIL4, IFI16, BRCA1, ADCY8, PIWIL1, WDHD1, IFNA1, HNRNPDL, MAU2, SAE1, IRF7, XRCC5, HNRNPUL1, MXD3, NONO, GPN3, ADAT1, INTS11, TBK1, DHX36, GTF2H1, FBRS,
PIF1, SMC5, FUS, RPL11, DDX5, DIS3L2, CHD8, HNRNPA1, NLRP2B, REXO2, TAF1B, ZBP1, SCAF8, CHD4, NAA16, RPS13, EXOSC3, TAF1, PRTN3, ERCC2, PUS3, NOP56, HDAC1, RPP40, DDX1,
BOP1, CHIA, HBZ, CDK12, CENPC, ZNF12, EIF2AK2, AIM2, STK11IP, SUV39H1, DDX41, NT5C1A, ADCY5, NOP58, LARP4B, PYCR1, CCNL2, CTR9, WDR12, FBF1, INTS14, PCNA, EEF1A1, PSIP1, TSEN34,
SMARCA2, YBX1, TOP2A, KAT5, RBM14-RBM4, SMARCA1, EXOSC4, ADA, ATM, RPS20, DHX58, HNRNPU, HJURP, SIRT2, CCNH, TRIM24, TP53BP1, THOC1, COIL, POLR1B, FTSJ3, SSRP1, KAT2B, RPS26, IKBKE,
HDAC2, XPO1, RPL36AL, RPL36A, FOS, SKIC2, CSTF3, MYB, F8A1, PTGDR, NMD3, NCAPH2, DKC1, SAMD4A, ERI1, ESR1, PRMT1, PRKDC, ERCC6, SMARCA5, WFDC10B, WDR4, RPL23A, TSLIG3B, DHX15,
CSRP1, SRSF2, TAF7L, EWSR1, NDUFA5, NELFB, TSEN15, PKP3, U2AF2, TERF1, NOP10, RPAP3, POP5, TRAPPC5, MXI1, INTS9, RNASEH1, TSEN54, TAF10, TERT, DUS2, BRF1, H1-0, POLR2M, PKP1,
NVL, SAC3D1, DCP2, CDK1, SMC3, MINK1, EZH2, THOC2, MTOR, NEDD4L, SKIC8, NOP14, RAD50, TAF7, RPA3, TLR9, CETN1, TSEN2, SLC7A6OS, IFIT1, CPSF4, HSPA4, NANOG, CRACDL, CDK8,
KAT2A, SNRNP200, HDAC3, SNRPA1, RRM2, CD4, CHTOP, CDA, UTP14A, SIRT1, LSM8, ZNF277, SNRPA, EIF1AD, CCL18, BRAT1, PRPF4, HLA-DRB1, CHD1, CPSF2, MBD1, WRAP53, MYCL, AARS1, MBOAT1,
IL6, LGALS4, PDGFRB, HENMT1, CARM1, RTF1, TNF, CUBN, OCA2, USPL1, NSUN6, GTF2H2, SCAF4, PKP2, NCBP1, PSTPIP1, ALKBH8, TAF8, CCND1, DNMT1, HSP90AA1, TLR3, EP400, ELAC1, RUVBL2,
AP2A1, NOP53, TAF2, RNGTT, C1D, HYPK, TLR7, HSP90AB1, DNAH8, AGO3, DHX33, INTS12, PPIAL4C, DR1, THOC3, PSMC3IP, POU5F1, RTRAF, KRR1, KDM1A, AGO4, DUS1L, PTEN, MPHOSPH8, EXOSC1,
PRPF6, HNRNPL, QTRT1, CHD3, DPEP3, PEX10, MCM3AP, PIK3CG, CHD7, ALYREF, PDCD2L, CCNK, XRCC4, TGFB1, SPDYE3, CBX5, PIK3CB, DDX39B, PUS1, CLSTN1, TARDBP, THOC6, KLF1, LEO1, ZNF343,
RPS5, PPIAL4E, PIK3CA, ASF1A, HCFC1, XPA, ADAT3, DDX6, BRCA2, APOBEC3G, TMC6, CXCL1, ENY2, SP100, METTL2A, RPL26, SFTPD, LIN9, POTEF, TCHP, ZCWPW1, CTNNB1, AKT1, CREBBP, PPEF1,
NFKB1, PRPF3, RNF168, FBN1, SUMO2, SHQ1, DOT1L, IFNAR1, ANAPC2, DNAJC22, ZNHIT6, IFNG, JDP2, RECQL5, SMN2, TRRAP, TIMM8B, TMEM38B, EIF3D, BTG3, INO80B, HINFP, PUF60, EXOSC2, GATA1,
TENT4A, CDC5L, TDP1, HDAC9, ZNF121, GGH, RPS27, ABCF1, RSL1D1, NARS2, TREML1, RARS1, NOL7, TAF6, NPPB, SLFN13, RPS14, BANF1, NELFE, ELL, DDX17, RPTOR, DIS3L, CRABP2, FCF1,
SLCO6A1, PABPN1, TFDP2, PPP1R10, XAB2, CFAP20, UTP18, RAD51AP1, AATF, DNMT3B, RPL37, EIF4A3, PTPN22, FXR1, RTCB, DCLRE1A, CNOT6, IGF2, ZNHIT2, INTS3, MAZ, RPRD2, RNF20, RPL6, EIF4E,
METTL3, PPIAL4G, NUP210, SRCAP, SNU13, ACE, DNA2, LDB2, STAT3, EDN1, SRSF7, MPHOSPH10, SEPSECS, UTP11, TAAR9, SMC1A, NCAPG2, RPL21, GFOD2, HEATR1, WDR5, RBM22, GLYATL1, HLA-DRB3, RBM23,
ADCY9, MPO, PFDN2, UBAP2L, HDAC8, SMN1, CTCFL, PLRG1, SOX2, TIMM13, ZNF682, PDCD11, CKM, TSR2, RPP30, METTL6, HMGB2, NOP2, PSPC1, NFYA, JUN, MCM7, CASP1, RNMT, TAF3,
ZNF197, RRP12, ICE1, LARS2, ACSM1, EIF4H, NARS1, EXOSC7, CENPF, ANP32A, CDK2, CDC73, DXO, RNF2, MAX, SMARCB1, STN1, ZNF549, RPL41, IL1B, TRMT61A, HLA-DQB2, TTC34, APOBEC3A_B, CKMT2,
EIF4A2, CKMT1B, PBOV1, SCAF1, DNMT3A, RFWD3, CKB, RPLP0, RASA3, STING1, TOP3B, DDX51, PIAS2, NCAPG, NBPF12, CCNA2, DHFR, TNIP1, CLCF1, SNRPC, FAM107B, ESCO1, OAS1, LUC7L, MDFIC,
ANG, FSTL3, PNPT1, SDHC, PMEPA1, ADCY10, ELAC2, EXO1, IGHMBP2, RPRD1A, YARS1, ZBTB33, RPS6KB1, SNRPD2, TBL1X, SALL1, ZC3HAV1, EIF1, CDK19, LTV1, TMEM222, CETN3, SLC22A31, OAS3, SRSF9,
ASDURF, G3BP1, INTS10, PRDM5, INTS6, HBS1L, PUS7, LOC102723407, TARBP1, TRNT1, BICRAL, METTL16, CXCL8, PCGF6, SEM1, TTF1, RAD18, GLE1, TFPI, INTS13, AARS2, DUSP5, TRMT6, RBM7, PPP1R8,
TARS2, NUCB1, APBA1, RPLP2, PPIAL4A, EDNRA, TCOF1, IRF5, MYCN, DDX49, ZNF326, CCNB2, LSM5, HDGFL1, METTL8, UBC, CDT1, AQR, CHEK1, MAK16, DIMT1, ACRV1, TAF4, PRKACB, GATAD2A,
IFNL1, RNASEH2A, IRAK2, IFI44, TAF1D, STUB1, INTS4, AASS, ZFP36, NOLC1, MDM2, POLR1A, CRNKL1, NHP2, SUGCT, DHFR2, PHAX, MEAF6, NOD2, XPO6, KARS1, FBXO34, CHEK2, SLC15A4, MARS2,
METTL2B, CWF19L2, KIF20B, PCDHA11, MECP2, PXDN, ADCY4, VCP, HNRNPK, BTBD19, OXTR, PARN, ESCO2, FAM167A, INO80C, ARID1A, UTP15, CYB561D1, ENO1, UTP20, PRKACG, MATN3, PCDHA5, HNMT, PRKCA,
OXCT1, PCDHA13, TARS1, TNFRSF6B, ZUP1, GTF3C6, IRAK1, PCDHA8, ANKRD36B, CREB1, PRPF31, RPL35A, HNRNPD, PXDNL, IFNA4, INTS1, H3C7, CHD6, TRDMT1, PCDHA12, PIGB, VSTM2B, ALKBH1, IL18, PCDHA10,
TMEM11, EDF1, ZNRD2, MRS2, UXT, BCL2, DDX54, DHX16, STAT4, R3HCC1, HNRNPA2B1, GYPE, RNF8, RRS1, PARP1, ISG15, TEX10, CD8A, INTS5, TRIM28, CDK4, TAB1, BRS3, AHSP, SCRN2,
SDHD, EMG1, PTDSS1, PCDHAC1, PCDHA2, RYBP, TSTD1, NAA10, UTP6, UBR1, EFCAB13, NUP210L, TOX4, PUS10, PTBP1, NCBP2, MYD88, EGR1, ZNF260, CUL3, PCDHA7, PCBP2, GIT2, PCDHA3, ZNF569,
RNASE7, ZNHIT3, EEF2, PURA, HDAC4, AGTR1, SRRT, NAT10, FAM76B, UTP3, AFF4, MOV10, CKS1B, PCDHA6, RIMS3, NDUFB4, SNRNP35, PNKD, YARS2, CCN2, P4HTM, H2AX, THOC7, PCDHA4, BANK1,
UPF2, PRMT5, RPS10, RECQL, ATP6V1H, EGF, AIMP2, DNAL1, BYSL, SARNP, RRP7A, HIVEP1, IL17C, MAPK7, RPP25L, RPRD1B, UBAP2, ATXN1, ZNF513, BIVM-ERCC5, RPS6KB2, HNRNPLL, EIF4G1, SLC6A16, NIP7,
U2AF1, TRMT10C, PCDHA9, CMTR1, RNPS1, GRWD1, SMARCC1, RPL7A, CCT6A, TLR8, GTF2H3, SIN3A, MORF4L1, SMAGP, SETMAR, DDX23, NCAPD3, ANKRD36C, MDN1, RPL36, CD19, SLX9, HOXD10, FRMD6, RACK1,
CCDC85C, AP2M1, NOB1, ADH1A, EIF3CL, TRIT1, NUFIP1, ZNHIT1, PCDHAC2, ZNF274, DDX47, PCDHA1, TAC4, KDELR2, NSUN7, IL17F, KIF5B, ERCC5, DNASE1, COPG1, HMGB3, ATP4A, NFKBIA, HNRNPR, RNASE11,
PNN, KCTD11, IKZF1, TRMT44, RSAD2, TOE1, SMC4, HNF1A, CDCA8, OIP5, ZNF69, USP3, TARS3, KPNA1
